PMC10236829-12885 2023 10961 MOESM5 ESM.pdf-30-POU5F1 POU5F1
Homo sapiens, Enrichr library Rummagene transcription factors

Study: PMC10236829
Set type: gene sets mined from supplementary tables of open-access papers
Resource: https://rummagene.com/

Genes (12):
ECSIT, SND1, TWIST2, MUC4, AZGP1, TGFA, UPF1, PPARD, NPPB, BSG, FGF2, CCN2
